Organism: Homo sapiens
Source: Enrichr library Rummagene transcription factors
Set type: gene sets mined from supplementary tables of open-access papers
Resource: https://rummagene.com/

Genes (494):
AP3B1, CAD, RPL36, AGO1, NONO, ATF5, NUP42, UBE2S, HSPB1, CASP7, TYMS, DLG1, PPM1G, DNAJB1, PLP2, TMEM158, RSBN1, NECAP2, HMG20B, PLAU, MDK, GCC1, MCL1, SFMBT1, ACTG1,
TMED7, SINHCAF, RAD9A, TNRC6B, TNPO3, ACKR3, ZNF426, ITSN1, DNASE2, IFT52, CMTM6, GINS2, HIBCH, ZFP36, CSPG4, TRAFD1, PRPF40A, RPN1, AGPAT5, GYS1, ZHX2, SNRPG, HNRNPH1, NDC80, ODR4,
HNRNPL, JADE1, OXSR1, SF3A2, LSM14A, MGAT4B, PTTG2, NUP85, DUSP6, LOXL1, ETV1, CHIC2, DPY19L1, ANP32B, PAGR1, RAP1BL, SHLD2, HMBS, CDCA3, CKS2, IER5, SPRY4, ANKRD10, SUCO, TMEM45A,
ANG, TAGLN2, DAP, MED1, LGALS3BP, PBK, SMAD4, NUP155, PKN2, JUN, ASF1B, MCUB, WEE1, HOXC6, PTBP1, SHMT2, GOLPH3, SOX12, RCAN1, RNF114, TMCO1, CNOT2, FOS, PPM1J, PDGFRA,
KPNA3, TMEM97, MCM7, AGO2, ELK3, RETSAT, PLCG1, DHFR2, TMEM248, LRRC59, GNAI3, ATM, MNS1, RFC2, IGSF3, RECQL, SPG11, PRPF31, PSME4, POT1, CTNNAL1, NFIC, CAPRIN1, SRSF1, HES1,
MSL2, DBI, GRN, CDKN2C, SOWAHC, ERCC8, CDCA4, CHST12, ZMYM1, HMGN1, ALG9, PHC1, CARHSP1, ARSJ, CKLF, SMC4, FADD, PMEPA1, TMED7-TICAM2, CBFB, GAS1, YBX1, DEK, STT3A, RNPEP,
ERI2, FZD7, ZNF207, PDIA6, KRIT1, NRP1, GLT8D1, WWTR1, TRIM28, STIL, FKBP14, SLC25A13, P3H4, RASSF1, PLIN3, NT5DC2, CENPU, CDKN1A, ORMDL2, PLEKHF2, TRIM24, SRSF11, GJC1, RB1, PLCE1,
ENTR1, RRM2, NMI, ITPA, ZNF22, RPGR, CNN3, HNRNPA1L2, HMGB2, GALNT2, VIM, AAAS, GGH, GBE1, NAGA, PTTG1, RUFY1, ZNF217, POLD3, NCAPD2, FJX1, CNIH1, SLC4A2, KCTD3, STAM2,
EIF3B, MTHFD2, PCLAF, QTRT1, KIF23, SETD5, PTTG1IP, FUS, RACGAP1, MBD3, RUVBL1, ATF3, HEG1, TMEM123, P4HA1, TTI2, SYNCRIP, QTRT2, TPR, RHBDF1, SERTAD2, PDE4B, ETV5, TIMP2, ROCK1,
RPL18A, PSRC1, CKS1B, HPS5, LTBP1, SNRPC, MYO6, MKNK2, SNX1, CALCOCO2, DHFR, ZNF880, NCK1, PPIB, ABCA1, SDF4, FOXM1, AUP1, FKBP10, MEX3C, DNAJC1, ARFGAP1, CD164, CA2, EIF4E,
MICALL2, SERPINB6, PTTG3P, KPNA4, LYSET, EEF1AKMT3, AGO4, LSM7, NCAPG, SPAG5, UPF3A, SSR2, LAMA5, GMNN, HNRNPA2B1, ITGB2, TSEN34, DCAF7, TXNDC5, RBM47, GNG12, MCC, MACF1, IFT81, ADAM12,
ITGA6, MEMO1, PHC2, STAG1, ARL4A, ARHGAP19, HNRNPA1L3, POLE3, EGFR, PCMTD2, HSPA5, HILPDA, SERF2, MT2A, POLG2, IGFBP3, TACC3, CEBPG, PPP1R14B, SYPL1, LIFR, PABPC3, KCTD9, G3BP1, SPRY2,
TOP2A, C1GALT1C1, RAP1B, AEBP1, CANX, EDEM2, EHD4, FANCE, ING1, KHDRBS1, DAB2, PCBP2, CHD9, BBS10, SLC25A15, ZNF652, MAPRE1, ZMPSTE24, MT1X, WDR12, ARFGAP3, NUP37, CBX3, DDX39A, RNASE4,
UBE2C, SERPINH1, BTG3, RSRP1, TGIF1, MELK, OXSM, RUVBL2, CCNB2, NID1, FANCI, WDR45B, PXDC1, SMARCD2, CTDSP1, HRH1, IFI30, MKS1, RFXANK, SPTSSA, MYH9, IQGAP2, OGFOD3, CEP55, ID1,
KPNB1, FAS, MYCBP, KLF9, TRIO, PAXBP1, MFAP2, NSD2, ZNF24, GRB10, CDC34, ORC2, TNPO1, CCNB1, VEZF1, ORAI3, MUS81, FAT1, RIC8B, HAT1, HOXA5, TROAP, SOAT1, ANXA4, UROD,
ACLY, POLR3E, TMBIM1, GUSB, ZBTB10, ZEB1, MLH1, TMEM131, SSR1, GSPT1, RALY, EZH2, SNX7, DPP3, JAM2, RAB20, VEGFA, IGFBP7, FAM111A, AGBL5, IFIT3, MARCKS, PBX3, CDH2, HNRNPUL1,
ATRAID, CDK5RAP3, DNMBP, SOX9, CEP112, INTS12, CEP192, NPAS3, RAB8A, TRMT13, ACTN1, AURKA, PCDHGC3, H1-2, SNAPC1, CD320, TNC, METRN, SNRPGP15, CYP20A1, CDK4, TMEM115, NCSTN, ODC1, NUCB2,
CLCC1, GANAB, IRS2, ASPM, APH1A, CCT6A, PSMC3IP, ZIC1, SETD2, NFIL3, MYO1C, TIGAR, ZFP36L2, MCM5, ZNF45, HIP1, MYD88, CASP8, CD82, CDC20, LYN, KTN1, RFC4, NUCLEOLIN, COPZ2,
FOXN3, HNRNPA1, YIF1A, PTX3, LAPTM4B, MYDGF, IPO4, ACP6, STXBP3, NUP62, CCDC47, TPRKB, EIF2AK3, IDH1, MSX1, EIF4EBP1, BTG1, KNTC1, TMEM267, RCOR1, MTMR11, LAMB2, QSOX1, FKBP5, PHACTR4,
TBL1XR1, SLC75A1, MGAT2, RAI14, BUD31, PABPC1, ILK, BIRC5, PRR11, ZYX, CITED1, MEPCE, NGLY1, TMEM87A, NEMP1, NCAPD3, TMX1, BACE2, ETHE1

Gene set: PMC3435504-msb201237-s2.xls-Supp Table 4b-MYBL2 MYBL2
Study: PMC3435504
